# regulation of vasculature development

Organism: Macaca mulatta
Source: Gene Ontology annotations
Aspect: biological process
Evidence codes: IEA electronic annotation

Any process that modulates the frequency, rate or extent of vasculature development.

Genes annotated directly (1):
- ADAM10 (ADAM metallopeptidase domain 10): involved in, IEA

Further genes annotated to more specific terms (207):
A0A1D5R8D2, ABL1, ADGRA2, ADGRB1, ADGRB2, ADGRB3, AGO1, AGO2, AKT3, ALOX5, ANGPT4, ANGPTL3, ANGPTL7, ANXA3, APLNR, APOH, ATF2, ATP2B4, BMPER, BRCA1, BTG1, C3, C3AR1, C5, C5AR1,
CCBE1, CCL11, CCR2, CCR3, CD160, CD34, CD36, CD40, CDC45, CDH5, CHI3L1, CHRNA7, CLIC3, CNMD, COL4A2, COL4A3, CREB3L1, CTNNB1, CTNND1, CXCL10, CXCL8, CXCR4, CYP1B1, DAB2IP, DLL1,
DSG2, E2F2, ECM1, ECSCR, EFNA1, EFNA3, EGLN1, EMC10, EMILIN1, EMILIN2, EMP2, EPHA1, EPHA2, EPN1, EPN2, ETS1, F3, FASLG, FGF1, FGF18, FGF2, FLT1, FOXC1, FOXC2, FOXJ2,
FOXO4, FUT1, FYN, GAB1, GATA2, GATA4, GATA6, GDF2, GLUL, GREM1, GRN, HGS, HIF1A, HIPK2, HK2, HMOX1, HOXA5, HRG, HSPB1, HSPB6, HYAL1, IL10, IL17F, IL1A, IL1B,
ISL1, ISM1, ITGA5, ITGAD, ITGB1, ITGB8, JAK1, JCAD, JMJD8, JUP, KDR, KLF2, KLF4, KRIT1, LEP, LOC114672186, LOC720791, LRG1, MDK, MECP2, MINAR1, MTDH, MYDGF, NAXE, NF1,
NINJ1, NODAL, NOS3, PAK4, PDE3B, PDPK1, PF4, PGK1, PIK3CB, PIK3CG, PIK3R6, PLCG1, PLK2, PLXND1, PML, PPP1R16B, PRKCA, PRKCB, PRKD1, PRKD2, PTGIS, PTK2B, PTPN6, PTPRM, RAMP2,
RAPGEF3, RECK, RELA, RGCC, RHOJ, ROCK1, ROCK2, RRAS, SARS1, SEMA3E, SEMA4A, SEMA6A, SERPINE1, SERPINF1, SFRP2, SIRT1, SIRT6, SMAD1, SMOC2, SP1, SP100, SPARC, SPHK1, SPRED1, SPRY2,
STAB1, STAT1, SULF1, SYNJ2BP, TEK, TGFB1, TGFB2, TGFBR1, TGM2, THBS1, THBS2, THBS4, TIE1, TLR3, TMIGD2, TNF, TNMD, TNN, TSPAN12, TSPAN18, VASH1, VASH2, VEGFA, VEGFC, WARS1,
WNK1, WNT4, WNT5A, XBP1, ZC3H12A, ZNF304, ZNF354C

Identifier: GO:1901342
Parent terms: is a regulation of multicellular organismal development
Regulates: regulates vasculature development
Child terms with annotated genes: regulation of angiogenesis (202); negative regulation of vasculature development (79); positive regulation of vasculature development (116)
